Myxomatous Mitral Valve Prolapse 2
Rattus norvegicus, Rat Genome Database disease ontology annotations

Identifier: DOID:9002971
Synonyms: MITRAL VALVE PROLAPSE 2; MITRAL VALVE PROLAPSE, MYXOMATOUS 2; MMVP2; MVP2
Parent terms: is a mitral valve prolapse
Evidence codes: ISO sequence orthology

Genes annotated directly (1):
- Dchs1 (dachsous cadherin-related 1): ISO from CTD; ISO from OMIM; ISO from ClinVar PMID:25741868
